Disease: primary hyperparathyroidism
Species: Homo sapiens
Database: Rat Genome Database disease ontology annotations
Description: A hyperparathyroidism that is characterized by overproduction of parathyroid hormone and elevated levels of calcium in the blood.
Identifier: DOID:11202
Synonyms: familial primary hyperparathyroidism
Parent terms: is a hyperparathyroidism
Child terms with annotated genes: Hyperparathyroidism, Neonatal Severe Primary (1); Hyperparathyroidism 2 (1); Familial Isolated Hyperparathyroidism (3)
Evidence codes: IAGP association of genotype and phenotype; IEP expression pattern

Genes annotated directly (8):
- COL4A4 (collagen type IV alpha 4 chain): IAGP from ClinVar PMID:12028435
- MIR30E (microRNA 30e): susceptibility, IAGP PMID:31280217
- VDR (vitamin D receptor): susceptibility, IAGP PMID:9070272
- PTH (parathyroid hormone): IAGP from ClinVar PMID:1425431; IEP PMID:23447517
- MEN1 (menin 1): IAGP from ClinVar PMID:25741868; IAGP from ClinVar PMID:29174091
- CDKN1B (cyclin dependent kinase inhibitor 1B): IAGP from ClinVar PMID:21289244; IAGP from ClinVar PMID:25741868
- CASR (calcium sensing receptor): IAGP from ClinVar; IAGP from ClinVar PMID:10935495; IAGP from ClinVar PMID:10971459; 14 more
- ZFX (zinc finger protein X-linked): IAGP from ClinVar

Further genes annotated to more specific terms (2):
CDC73, GCM2
